Organism: Bos taurus
Source: Gene Ontology annotations
Aspect: cellular component
Evidence codes: IEA electronic annotation; ISS sequence or structural similarity

Genes annotated directly (3):
- FKBP1A (FKBP prolyl isomerase 1A): located in, ISS
- RASAL3 (RAS protein activator like 3): located in, IEA
- VAMP4 (vesicle associated membrane protein 4): is active in, IEA

Further genes annotated to more specific terms (141):
- A0A3Q1M8A7
- A0A3Q1N9C3
- A0AAA9TJX2
- AJAP1 (adherens junctions associated protein 1)
- AKAP5 (A-kinase anchoring protein 5)
- ALG14 (ALG14 UDP-N-acetylglucosaminyltransferase subunit)
- ALG2 (ALG2 alpha-1,3/1,6-mannosyltransferase)
- ALG5 (ALG5 dolichyl-phosphate beta-glucosyltransferase)
- ALOX15 (arachidonate 15-lipoxygenase)
- ANK1 (ankyrin 1)
- AP4B1 (adaptor related protein complex 4 subunit beta 1)
- ASPSCR1 (ASPSCR1 tether for SLC2A4, UBX domain containing)
- BORCS5 (BLOC-1 related complex subunit 5)
- CDH1 (cadherin 1)
- CDIP1 (cell death inducing p53 target 1)
- CDK16 (cyclin dependent kinase 16)
- CERS4 (ceramide synthase 4)
- CERS5 (ceramide synthase 5)
- CHMP4A (charged multivesicular body protein 4A)
- CYTH1 (cytohesin 1)
- DEGS1 (delta 4-desaturase, sphingolipid 1)
- DSG1 (desmoglein 1)
- EFCAB7 (EF-hand calcium binding domain 7)
- EPM2A (EPM2A glucan phosphatase, laforin)
- EPM2AIP1 (EPM2A interacting protein 1)
- ESYT3 (extended synaptotagmin 3)
- FDFT1 (farnesyl-diphosphate farnesyltransferase 1)
- FER (FER tyrosine kinase)
- G6PD (glucose-6-phosphate dehydrogenase)
- GEM (GTP binding protein overexpressed in skeletal muscle)
- GM2A (ganglioside GM2 activator)
- GNA11 (G protein subunit alpha 11)
- GNA12 (G protein subunit alpha 12)
- GNA13 (G protein subunit alpha 13)
- GNA14 (G protein subunit alpha 14)
- GNA15 (G protein subunit alpha 15)
- GNAI1 (G protein subunit alpha i1)
- GNAI2 (G protein subunit alpha i2)
- GNAL (G protein subunit alpha L)
- GNAO1 (G protein subunit alpha o1)
- GNAQ (G protein subunit alpha q)
- GNAS (GNAS complex locus)
- GNAT1 (G protein subunit alpha transducin 1)
- GNAT2 (G protein subunit alpha transducin 2)
- GNAT3 (G protein subunit alpha transducin 3)
- GNB1 (G protein subunit beta 1)
- GNB2 (G protein subunit beta 2)
- GNB3 (G protein subunit beta 3)
- GNB4 (G protein subunit beta 4)
- GNG10 (G protein subunit gamma 10)
- GNG11 (G protein subunit gamma 11)
- GNG12 (G protein subunit gamma 12)
- GNG13 (G protein subunit gamma 13)
- GNG14 (G protein subunit gamma 14)
- GNG2 (G protein subunit gamma 2)
- GNG3 (G protein subunit gamma 3)
- GNG4 (G protein subunit gamma 4)
- GNG5 (G protein subunit gamma 5)
- GNG7 (G protein subunit gamma 7)
- GNG8 (G protein subunit gamma 8)
- GNGT1 (G protein subunit gamma transducin 1)
- GNGT2 (G protein subunit gamma transducin 2)
- GPR88 (G protein-coupled receptor 88)
- GRK2 (G protein-coupled receptor kinase 2)
- HCK (HCK proto-oncogene, Src family tyrosine kinase)
- HID1 (HID1 domain containing)
- HK1 (hexokinase 1)
- HK2 (hexokinase 2)
- HK3 (hexokinase 3)
- HKDC1 (hexokinase domain containing 1)
- HM13 (histocompatibility minor 13)
- HMGCR (3-hydroxy-3-methylglutaryl-CoA reductase)
- IQGAP1 (IQ motif containing GTPase activating protein 1)
- ITPR3 (inositol 1,4,5-trisphosphate receptor type 3)
- JAK2 (Janus kinase 2)
- JAK3 (Janus kinase 3)
- JUP (junction plakoglobin)
- KAT2A (lysine acetyltransferase 2A)
- KCNAB1 (potassium voltage-gated channel subfamily A regulatory beta subunit 1)
- KCNAB2 (potassium voltage-gated channel subfamily A regulatory beta subunit 2)
- KDSR (3-ketodihydrosphingosine reductase)
- KRAS (KRAS proto-oncogene, GTPase)
- LITAF (lipopolysaccharide induced TNF factor)
- LOC104968964 (guanine nucleotide-binding protein G(I)/G(S)/G(O) subunit gamma-5)
- LOC513055 (regulator of G-protein signaling 2, 24kDa)
- LRRK2 (leucine rich repeat kinase 2)
- LSS (lanosterol synthase)
- LYN (LYN proto-oncogene, Src family tyrosine kinase)
- MICALL1 (MICAL like 1)
- MIEN1 (migration and invasion enhancer 1)
- MYH9 (myosin heavy chain 9)
- MYO1F (myosin IF)
- NCF1 (neutrophil cytosolic factor 1)
- NPC1 (NPC intracellular cholesterol transporter 1)
- OSBPL2 (oxysterol binding protein like 2)
- PI4KB (phosphatidylinositol 4-kinase beta)
- PKP4 (plakophilin 4)
- PLCD3 (phospholipase C delta 3)
- PLEKHA4 (pleckstrin homology domain containing A4)
- PRMT8 (protein arginine methyltransferase 8)
- PTPN1 (protein tyrosine phosphatase non-receptor type 1)
- PTPN22 (protein tyrosine phosphatase non-receptor type 22)
- PTPN3 (protein tyrosine phosphatase non-receptor type 3)
- PTPN4 (protein tyrosine phosphatase non-receptor type 4)
- QTRT1 (queuine tRNA-ribosyltransferase catalytic subunit 1)
- RAB21 (RAB21, member RAS oncogene family)
- RASGRP4 (RAS guanyl releasing protein 4)
- RGS1 (regulator of G protein signaling 1)
- RGS13 (regulator of G protein signaling 13)
- RGS16 (regulator of G protein signaling 16)
- RGS18 (regulator of G protein signaling 18)
- RGS19 (regulator of G protein signaling 19)
- RGS2 (regulator of G protein signaling 2)
- RGS20 (regulator of G protein signaling 20)
- RGS21 (regulator of G protein signaling 21)
- RGS4 (regulator of G protein signaling 4)
- RGS5 (regulator of G protein signaling 5)
- RHOA (ras homolog family member A)
- RNF31 (ring finger protein 31)
- RPL27 (ribosomal protein L27)
- RPS26 (ribosomal protein S26)
- RPS28 (ribosomal protein S28)
- RPS29 (ribosomal protein S29)
- SAMD10 (sterile alpha motif domain containing 10)
- SHROOM4 (shroom family member 4)
- SLC4A1 (solute carrier family 4 member 1)
- SNX5 (sorting nexin 5)
- SPPL2B (signal peptide peptidase like 2B)
- SPPL3 (signal peptide peptidase like 3)
- SPTSSA (serine palmitoyltransferase small subunit A)
- STAC (SH3 and cysteine rich domain)
- STAC2 (SH3 and cysteine rich domain 2)
- STAC3 (SH3 and cysteine rich domain 3)
- SYAP1 (synapse associated protein 1)
- TGM3 (transglutaminase 3)
- TH (tyrosine hydroxylase)
- TIRAP (TIR domain containing adaptor protein)
- TRAF2 (TNF receptor associated factor 2)
- TRAF5 (TNF receptor associated factor 5)
- TRAF6 (TNF receptor associated factor 6)
- USO1 (USO1 vesicle transport factor)

GO term: cytoplasmic side of membrane
The leaflet of a membrane that faces the cytoplasm, including any protein embedded in, attached to, or peripherally associated with it.
Identifier: GO:0098562
Parent terms: is a side of membrane
Child terms with annotated genes: cytoplasmic side of plasma membrane (104); cytoplasmic side of endosome membrane (5); cytoplasmic side of mitochondrial outer membrane (7); cytoplasmic side of transport vesicle membrane (1); cytoplasmic side of Golgi membrane (2); cytoplasmic side of endoplasmic reticulum membrane (22); cytoplasmic side of lysosomal membrane (4); cytoplasmic side of trans-Golgi network membrane (1)
